Organism: Bos taurus
Source: Gene Ontology annotations
Aspect: biological process
Further genes annotated only to more specific terms: 635
Evidence codes: IBA biological aspect of ancestor; IEA electronic annotation

Genes annotated directly (1):
- LAMC1 (laminin subunit gamma 1): involved in, IBA; IEA

Genes annotated directly: involved in, IEA (27):
PTF1A, KLHL12, WNT7A, GATA5, LOXL3, CER1, LMO4, SHH, DHCR24, DLL4, COL6A1, TIE1, DLG5, PRICKLE1, SMO, GDNF, LRP6, NOTCH4, GATA4, TGFB2, LRP5, ITGA8, WNT7B, BMPR2, COL12A1,
GSC, COL14A1

Genes annotated directly: involved in, IBA (12):
LAMA1 NR5A2 MEGF9 LAMB3 LAMB1 NTNG1 NR5A1 LAMC3 LAMB2 NTN5 NTN1 LAMB4

GO term: tissue development
The process whose specific outcome is the progression of a tissue over time, from its formation to the mature structure.
Identifier: GO:0009888
Synonyms: histogenesis
Parent terms: is a anatomical structure development
Child terms with annotated genes: trabecular meshwork development (2); ectoderm development (1); endoderm development (31); mesoderm development (24); epidermis development (112); biomineral tissue development (35); decidualization (7); mucosa-associated lymphoid tissue development (1); bone marrow development (4); tissue morphogenesis (199); lateral line development (2); epithelium development (409); mesenchyme development (90); muscle tissue development (108); connective tissue development (68); ganglion development (9); cardiac jelly development (1)
